# Reynolds syndrome

Organism: Homo sapiens
Source: Enrichr library Rare Diseases AutoRIF ARCHS4 Predictions
Set type: genes associated with a disease
Resource: https://amp.pharm.mssm.edu/geneshot/

Genes (200):
ABCC1 ABCD1 ACIN1 ACSL1 ACSM5 ACTN4 ADIPOR2 AGPAT3 AKT1 AKT1S1 ALDH4A1 ANAPC2 ANKRD52 ANO6 ANXA11 AP3D1 APH1A ARAP1 ARHGEF11 ARHGEF2 ATRN ATXN2L ATXN7L3 BAG6 BCL3
BLTP2 C4A C8A CAPNS1 CARM1 CCDC71 CDC42BPB CEBPB CENPB CERS2 CFB CHMP4B CHPF2 CIC CLCN7 CLPTM1 CLUH CMTR1 CPB2 CSNK1G2 CTSZ CYP2C9 DCAF15 DLST DNM2
DOT1L EHBP1L1 EIF4G1 EPHX1 ERF FAM120A FBRS FLII FURIN GAA GAK GANAB GATAD2A GCN1 GLUD1 GNB2 GRINA GRN H6PD HDLBP HIRA HNRNPL HNRNPUL1 IGF2R IL13RA1
ILRUN INF2 INPPL1 INTS1 ISY1-RAB43 ITIH1 ITIH4 KDM5C KHNYN KIAA2013 KLF16 LAMP1 LASP1 LONP1 LRP10 LRP5 LRRC59 MAFG MAFK MAN2B1 MAPKAPK2 MAT1A MGAT1 MGAT4B MINK1
MOGS MYH9 MYO9B NACC1 NAGLU NCOR2 NDST1 NECTIN2 NFE2L1 NFKB2 NOP9 NPLOC4 NUCB1 OGFR P4HB PACSIN2 PBX2 PC PCNX3 PHRF1 PICALM PIEZO1 PIM3 PLCB3 PLEKHM2
PLG PLXNB2 PNPLA6 POR PPARD PPP1R12C PPP6R1 PPP6R2 PRKCSH PRRC2A PTPN23 RAB35 RAB5C RAPGEF1 REXO1 RPTOR RRBP1 RXRA SBF1 SBNO2 SCAF1 SDF4 SEC16A SEC61A1 SEPTIN9
SH3BP5L SLC12A4 SLC22A1 SLC2A2 SLC38A10 SLC39A7 SLC4A2 SMG5 SNX9 SPSB1 SRCAP STK40 STRN4 SUPT6H SURF4 SYMPK SZRD1 TAOK2 TBC1D2B TBC1D9B TFE3 TGOLN2 TICAM1 TJP2 TLN1
TMBIM1 TMEM127 TMEM259 TMEM63B TNIP1 TOM1 TPCN1 TRAPPC10 TRIM25 TRIP10 TRIP12 U2AF2 UBR4 UPF1 USF2 USP19 WDR1 WDR81 WDTC1 XAB2 ZC3H7B ZDHHC5 ZNF592 ZNF865 ZSWIM8
